Organism: Homo sapiens
Source: Gene Ontology annotations
Aspect: biological process
Evidence codes: IEA electronic annotation; ISS sequence or structural similarity

Genes annotated directly (6):
- NCOA2 (nuclear receptor coactivator 2): involved in, IEA
- MTA1 (metastasis associated 1): involved in, ISS
- PTEN (phosphatase and tensin homolog): involved in, ISS PMID:17706614
- KCND2 (potassium voltage-gated channel subfamily D member 2): involved in, IEA
- MC3R (melanocortin 3 receptor): involved in, IEA
- NCOR1 (nuclear receptor corepressor 1): involved in, ISS

Genes annotated directly: involved in, ISS; IEA (5):
ID2, USP2, CIART, EGR1, PLN

GO term: locomotor rhythm
The rhythm of the locomotor activity of an organism during its 24 hour activity cycle.
Identifier: GO:0045475
Parent terms: is a locomotory behavior; is a circadian behavior
